Organism: Canis lupus familiaris
Source: Gene Ontology annotations
Aspect: biological process
Evidence codes: IBA biological aspect of ancestor; IEA electronic annotation

Genes annotated directly (1):
- RAD51C (RAD51 paralog C): involved in, IBA; IEA

GO term: meiotic DNA recombinase assembly
During meiosis, the aggregation, arrangement and bonding together of strand exchange proteins (recombinases) to form higher order oligomers on single-stranded DNA.
Identifier: GO:0000707
Parent terms: is a DNA recombinase assembly; is a meiosis I cell cycle process
